Organism: Caenorhabditis elegans
Source: WormEnrichr library GO Biological Process AutoRIF
Set type: genes linked to the term through PubMed papers that mention both

Genes (45):
alfa-1 atfs-1 atg-13 atg-16.2 atg-4.1 atg-4.2 bec-1 casy-1 ced-3 ced-9 cul-4 daf-16 daf-2 die-1 egl-1 egl-19 egl-3 eif-3.K elt-2 emb-9 fbl-1 fsn-1 gon-1 hif-1 hlh-30
hmgs-1 hsf-1 ins-4 ins-6 itr-1 lgg-1 lin-35 mrpl-36 pat-3 prmt-1 rfp-1 rnf-1 rpl-37A rpn-10 rpt-6 skn-1 sqst-1 ubh-4 ulp-4 xbp-1

Set: regulation of endopeptidase activity (GO:0052548)
